Organism: Homo sapiens
Source: ChEA3 tissue library, fibroblast
Content: genes co-expressed with the factor in samples of this tissue

Co-expressed genes (300):
CTD-2272D18.2, OR1J4, RP11-34E5.4, RPS27P16, SLC4A1APP2, ATG3P1, RP11-506B6.5, RPL7P43, RP11-216N14.10, NENFP1, AC007677.2, NLRP14, CCSER2, RP11-886H22.1, EIF1P2, FTLP19, XX-FW81066F1.2, GS1-111G14.1, PDE4DIPP1, RP11-216N21.1, SHMT1P1, AC006033.22, CDNF, RP11-129O7.2, RP11-404O13.4,
SEL1L, FAP, AC008155.2, HIPK3, SPART, ZDHHC21, RP11-495P10.9, CLIP4, ULK2, AC068134.10, SERINC1, RP11-478C6.5, TWF1, PNPLA8, ITGA4, RAB23, ZMYND11, RPL19P1, SEPTIN11, OXT, KRT18P41, CYBRD1, AC024082.4, FHIP2A, TRIM2,
ABC13-48559800H2.2, DNAAF9, HBP1, LAMP2, DCAF6, DSCR8, RP11-575G13.2, ENOX2, CDIPTOSP, SKIC3, RAD17P1, RPL37AP8, TRAM1, DAB2, BNIP3L, TMT1AP1, ACVR1C, PARP3, SMIM43, RPL23AP12, FNDC3B, CR848007.5, GNG12, GOLGA5, BLTP3B,
RP11-815J4.6, CR769776.3, TXNP2, MEF2A, OR7E158P, VGLL3, RP11-488L18.6, SBDS, RP11-615J4.4, ARMCX3, PRKXP1, UBQLNL, COX6B1P4, RP11-88H1.1, IFNAR1, GRIA3, ITGBL1, RNF11, ZBED11, DDR2, RP11-2G17.1, MID2, YIPF5, PARVA, MAP3K2,
ECM2, STAT1, RGS17P1, BTNL8, COMMD3-BMI1, ATP10D, STEAP1, TCAIM, RP11-272G22.3, SNX18, DUSP11, AZI2, KRCC1, RP11-144C15.2, FKBP9, SPARC, POSTN, CALU, SEC31A, TUBB8P5, ZNF654, CTD-2342N23.2, ITPRIPL2, PHETA2, SLU7,
ZBTB41, YPEL5, TMEM47, RP11-684B2.3, LOX, OR2A42, VAMP7, C12orf71, FBN1, CMPK1, RP11-741G21.1, ZNF230, FAM8A1, LACC1, FGF7, LEPROT, RP11-325E5.4, CDKL2, RECK, NPHP3-ACAD11, ADAMTS5, CCDC80, SNRPCP20, ITFG1, EFEMP1,
TTC3, CALD1, YPEL2, BOLA2P1, RP11-123J14.1, PRKACB, PLEKHA3P1, ERGIC2, ING4, ATP6AP2, PARD3B, EHBP1, PLSCR4, DIXDC1, TMEM59, UNC50, AC009506.2, RP11-45H22.1, CSGALNACT2, OR4K2, PRKG1, AKR1C3, PATE2, LAPTM4A, FAIM,
CD164, TMEM267, IL6ST, PKDREJ, IFT43, SGMS2, SLC66A3, RWDD4, DEPTOR, VPS4B, GPX8, BBS1, HNMT, CD302, PIGK, P4HA1, MINDY3, VPS37A, TMEM167B, AC079305.5, TUBE1, ATP5MGP4, RPS23P9, DEFB122, GINM1,
TRIM39-RPP21, SH3GLB1, C1S, ZNF862, TMEM263, SLFN5, MYL12B, CPQ, ADD3, MTCO3P1, PPP1R12A, GREM1, IDI1, ZMAT3, ZNF32, COG5, MTCO3P40, MSRB3, MAGEA8, RP11-284B18.3, LAMA4, NANOS3, ANTXR1, RP11-510M2.7, SGCD,
KIAA0232, GOLT1B, THBS2, SEC24D, RP11-1042B17.2, UBXN4, ENDOD1, ITGAV, USP40, RPL9P31, VPS13C, RP11-297B17.2, NEK7, STAM2, ZFP64P1, SERINC3, DGKI, MARF1, KIFAP3, CRYAB, ARB2A, ANXA5, IGIP, OPTN, THAP2,
TMEM50A, SGCE, HERPUD2, CCNB3, PSD3, SNX9, ARLN, RNFT1, COMMD3, MTURN, SGPP1, DNAJB14, CHMP3, ZNF84, SLC35D2, CCDC54, RPL23AP44, MXRA5Y, RP11-336N8.2, SH3BGRL, CRYBG3, CTBS, RAP1B, SLC25A38P1, POM121L10P,
LRRK2, AK3, UBL3, ALDH1L2, RP11-357G3.2, CNIH1, ARSB, SMIM14, DNAJB9, JRKL, RNF6, RP11-267N12.2, FAM114A1, STX12, PAM, SNX7, MFAP5, CYP51A1, SPOCK1, COX5BP2, EEA1, KCNK2, BCL6, ASB9P1, CFAP97

Transcription factor: ZNF25 (zinc finger protein 25)
